Organism: Mus musculus
Source: MSigDB 2026.2.Mm, Mammalian Phenotype Ontology

Members (45):
Ccdc50, Cd200r1, Cd274, Ceacam1, Cxcr3, Dpp4, Fgl2, Havcr2, Igdcc4, Il1b, Jchain, Kctd9, Khsrp, Klrk1, Lsm3, Marchf5, Mmp9, Ncr1, Nectin1, Nfkb1, Oasl1, Olah, Otud3, Peli3, Pias1,
Pla2g2d, Rnf115, Rnf122, Rnf144b, Rnf39, Slc38a8, Socs1, Tlr2, Tlr3, Tmprss2, Tnfrsf10b, Trim13, Trim29, Trim40, Ube2s, Uggt1, Usp21, Usp49, Ythdf3, Zfyve1

Gene list: MP_DECREASED_SUSCEPTIBILITY_TO_VIRAL_INFECTION_INDUCED_MORBIDITY_MORTALITY
reduced likelihood that an organism will display the expected moribund state caused by a viral invasion or from components of or toxins produced by a virus
Exact source: MP:0009790
